Organism: Candida albicans SC5314
Source: Gene Ontology annotations
Aspect: molecular function
Evidence codes: IEA electronic annotation

Genes annotated directly (2):
- RAD51 (recombinase): enables, IEA
- DLH1 (recombinase): enables, IEA

GO term: Swi5-Sfr1 complex binding
Binding to a Swi5-Sfr1 complex.
Identifier: GO:1905334
Synonyms: Sae3-Mei5 complex binding
Parent terms: is a protein-containing complex binding
